Organism: Mus musculus
Source: Enrichr library ChEA 2022
Set type: target genes near binding peaks of a transcription factor in ChIP experiments
Resource: https://maayanlab.cloud/chea3/

Genes (611):
Kif11 Rgs12 Dnmt3b Utrn Dab2ip Mcl1 Fgr Pim1 Gbx2 Lasp1 Copz2 Pdhb Dtna Zc3h11a Csf2ra Gjb4 Bach1 Eno1 Foxb1 Hspb1 Decr2 Klf2 Spire1 Cryzl1 Slc67a1
Jarid2 Tbl1x Gsta3 Mas1 Gjb3 Rffl Src Skp2 Ubl3 Soat1 Tceal8 Chchd2 Hoxc12 Mybl2 Fem1b Lefty1 Rbms2 Dag1 Aldh2 Acvr1 Relb Morc1 Pmaip1 Eif4a2 Ncor1
Bcat1 Capzb Dcc Rfx4 Trim26 Cuedc2 C1qc Mmp15 Rhoa Mybl1 Cbx1 Ppil3 Adrb3 Pdss1 Nr6a1 Nme4 Slc3a2 Agpat3 Cenpm Ap3b2 Cdx2 Msh6 Ywhag Slc25a1 Ssr2
Elavl2 Upp1 Rev3l Cd200r1 Nsmaf Cited2 Nufip2 Eif1 Pdlim3 Ralb Tgfbr3 Pde1a Mmp20 Shroom3 Gpc4 Pcsk1n Gna14 Ppp2r2d Pomp Patz1 Eed Gclc Btg1 Crp Ppic
Mog Sox7 Efna4 Nfatc2ip Rragd Etv1 Zic5 Rps19 Snai1 Tmem140 Ctsf Atn1 Gpc6 Cbx5 Lmx1b Gadd45a Acp6 Tead3 Slpi Rps23 Cldn5 Prdx6 Mycn Porcn Pipox
Thap2 Ube2e1 Mdm2 Parp1 Tor3a Vim Arl2 Fzd5 Rarg Cntfr Ephx2 Urm1 Acot1 Ulk1 Trim62 B4galt1 Dlc1 Muc1 Hyal2 Aqr Letmd1 Scn5a Lrrc18 Pdlim1 Schip1
Sgce Abcg1 Spry2 Asns Tyro3 Slc1a3 Tbc1d9 Rasgrp1 Actc1 Gli2 Dpagt1 Pnp Naca Sptlc2 Zic2 Fbxo15 Ptgs1 Fgfr2 Ptk7 Fgf5 Nkx6-2 Ptprt Jag1 Rps4x Rfng
Wdr55 Foxa2 Akap1 Hdc Pdgfc Rpl21 Gad2 Slc7a3 Sms Mxi1 Fbxl12 Cga Rif1 Adra1a Scgb3a1 Slc23a2 Foxd4 Slc35b4 Eomes Sema4b Dapp1 Tcf20 Snrpn Mesp2 Aprt
Astn1 Amacr Cdx4 Rdx Zmat5 Katnal2 Emb Ldhd Aqp11 F13b Bst1 Slc7a7 Rps29 Tmbim1 Nrf1 Ptpn2 Nedd4 Onecut1 Gdf3 Gpa33 Prep Lrrc28 Adam23 Gip C1qa
Rpl29 Pou5f1 Cdh1 Vrk1 Anxa11 Hps3 Kifc3 Ifrd2 Chm Pax6 Nin Klhl5 Pla2g1b Tnfrsf19 Mcrs1 Smad7 Csrp1 Barhl1 Asb1 Capns1 Nkx1-2 Fgfr1 Mrps31 Glrx2 Fhl3
Sumo3 Itsn1 Zfp36l1 Pcdh8 Ddi2 Nfib Itgb3 Mcf2l Dmd Baiap2l1 Otx2 Itpr1 Tor2a Hmgb3 Rpap1 Arhgap17 Mafb Rbm14 Nudt1 Twsg1 Cdx1 Trpm1 Dusp1 Cops5 Pccb
Lrrc34 Id1 Apobec1 Tbc1d13 Lmnb2 Amotl2 Gnai2 Sall3 Nes Rgmb Syncrip Adipor2 Mgat3 Mov10 Serpinh1 Slc38a4 Pef1 Fndc1 Pitx2 Tmod3 Gpd2 Prkci Abhd11 Tnip1 Ccnd3
Hoxd13 Rhd Hmgcr Kit Timm13 Casp3 Grap2 Nif3l1 Ireb2 Cd2 Rps26 Rtp4 Ccnc Ptpn6 Zmym1 Socs3 Rtn4 Lap3 Gja1 Ldhb Spp1 Ifnar1 Epn2 Ostf1 Tspan32
Id3 Hoxb13 Ccnd1 Rxra Ifitm1 Cacybp Defb1 Tmem59 Ppcdc Lhx4 Aqp3 Mrpl51 Nudt13 Anp32a Tfdp1 Tcf4 Efnb3 Evx1 Slc25a26 Mobp Utf1 Kcnj15 Mtf2 Rax Fzd7
Apoa2 Uhrf1 Fut9 Lama5 Hoxd12 Crygd Avpi1 Rhpn2 Rabgap1l Cdkn1c Sh2b1 Top3a Tpd52 Trh Pafah1b3 Kcnj9 Zbtb17 Cask Tle3 Ror1 Nt5e Anxa7 Cldn3 Dll1 Stk35
Ext1 Tcea3 Slc15a1 Xrn2 Gpr50 Cstf1 Cgnl1 Glud1 Fzd8 Ctdsp2 Fkbp4 Hexb Gprc5b Satb1 Dgcr2 Pde1b Tigd2 Pdcd7 Ptprg Dido1 Ddah1 Cdh13 Nr0b1 Klhl7 G6pc2
Ms4a10 Casq2 Fgf17 Pbk Phc1 Lrpap1 Abcd4 Thbs2 B4galt6 Kif21a Lrrn2 Ipmk Larp7 Cst3 Hoxa1 Mad1l1 Kctd6 Tcap Scn1a Pvr Dkk1 Adam19 Podxl Ube2h Fzd2
Slc25a13 Dusp6 Yes1 Csnk2a1 Stx3 Ank3 Cd4 Trim36 Has3 Irx5 Magi1 Nr5a2 Sap30 Ly75 Rcn1 Arih2 Frzb Ptch1 Unc13d Zfp1 Etv4 Gcnt2 Rfx2 Cd38 Rcl1
Dnmt3a Kif21b Neurog1 Cmas Trak1 Nkx2-2 Pou2f3 Myc Gng2 Smarca2 Jam2 Armc10 Cdyl Tec Ppp3r1 Commd3 Hyal1 Set Slc25a20 Fgf4 Eef2k Nphs1 Hsp90aa1 Nodal Tnk2
Max Map4k4 Dusp14 Slc5a1 Fn1 Arid5b Reep3 Prdx4 Bmi1 Sox2 Sh3kbp1 E2f1 Sox13 Twf2 Kcnk5 Sp5 Adnp Dnajb6 Nfat5 Prkacb Pdgfa Lats2 Cripto Ezh1 Ptger2
Hoxb6 Pura Cul2 Sypl2 Zfp57 Cldn4 Smarcd3 Ccr7 Gnas Wnt3 Anln Cidea Kifc1 Epha1 Sfxn1 Pde7a Slc29a1 Rxrg Cysltr1 Rpe Rps14 Fnbp1 Enoph1 Rps8 Pdpn
Slc25a4 Spats1 Spic Mmp11 Nfkbia Il6st Epc1 Ubl5 Invs Vps11 Slc1a5 Prkar2a Ntn1 Rbl2 Sh3gl2 Pak4 Dbf4 Vegfc Ncam1 Flrt3 Gadd45g Cd2ap Aurka Ufm1 Hoxb1
Hs6st2 Sema3e Cic Tdg Nit2 Itgb5 Cobl Nr2e1 Spin1 Gnat1 Hs6st1 Csn3 Dpep1 Mkrn1 Stat4 Spag9 Rest Tnfrsf1b Foxd1 Msh2 Rhof Klf9 Hbegf Mrps23 Ptbp2
Ddc Acp5 Tcf3 Sp3 Moap1 Rhob Sash1 Hoxb7 Fip1l1 Bcar3 Clk1 Abcd3 Matn3 Arnt Lima1 Pla2g10 Tbc1d15 Smarcad1 Fscn1 Nr1i3 Ttc23 Gstm3 Pip5k1a Wnt8a Zfr
Kif3a Dst Crygc Coil Axin2 Actn4 Stam Cdc25a Dgke Fhit Pik3c2g

Set: TCF3 18692474 ChIP-Seq MEFs Mouse
Study: PMID:18692474
